Acute Inflammatory Demyelinating Polyneuropathy
Homo sapiens, DisGeNET, all sources

UMLS: C4551910
Class: Disease or Syndrome

Score 0.3 or more (1):
PMP22

Score below 0.1, mostly text-mined (18):
TNF, CST3, CTAG1B, EDN1, HLA-DRB1, HP, HSPA4, ICAM1, ITGAM, PTGDS, SNAP25, TNFRSF1A, VIP, NOD1, IGLV1-50, NOD2, RBM45, CTAG1A
